Organism: Homo sapiens
Source: miEAA, NPInter precursor

microRNAs (1):
- hsa-mir-99a

microRNA set: ATP5E
